diphosphoinositol-polyphosphate diphosphatase activity (GO:0008486)
Homo sapiens, miEAA, GO Annotations indirect mature

microRNAs (202):
hsa-let-7a-5p, hsa-let-7f-5p, hsa-miR-100-3p, hsa-miR-106a-5p, hsa-miR-106b-5p, hsa-miR-10a-5p, hsa-miR-10b-5p, hsa-miR-1179, hsa-miR-1180-5p, hsa-miR-122-5p, hsa-miR-1224-3p, hsa-miR-1233-5p, hsa-miR-1253, hsa-miR-1267, hsa-miR-1279, hsa-miR-129-5p, hsa-miR-1295b-5p, hsa-miR-136-5p, hsa-miR-143-3p, hsa-miR-143-5p, hsa-miR-150-5p, hsa-miR-153-5p, hsa-miR-16-5p, hsa-miR-17-5p, hsa-miR-186-3p,
hsa-miR-1912-3p, hsa-miR-192-5p, hsa-miR-197-3p, hsa-miR-200c-5p, hsa-miR-203b-3p, hsa-miR-204-5p, hsa-miR-20a-5p, hsa-miR-20b-5p, hsa-miR-211-5p, hsa-miR-212-5p, hsa-miR-215-5p, hsa-miR-221-5p, hsa-miR-302a-3p, hsa-miR-302a-5p, hsa-miR-302b-3p, hsa-miR-302c-3p, hsa-miR-302d-3p, hsa-miR-302e, hsa-miR-30c-1-3p, hsa-miR-30c-2-3p, hsa-miR-30c-5p, hsa-miR-31-5p, hsa-miR-3135b, hsa-miR-3155a, hsa-miR-3155b,
hsa-miR-3170, hsa-miR-3176, hsa-miR-3185, hsa-miR-329-3p, hsa-miR-338-5p, hsa-miR-339-5p, hsa-miR-34a-5p, hsa-miR-34c-5p, hsa-miR-361-3p, hsa-miR-3616-3p, hsa-miR-362-3p, hsa-miR-3622b-5p, hsa-miR-3652, hsa-miR-3664-5p, hsa-miR-367-5p, hsa-miR-371a-5p, hsa-miR-371b-5p, hsa-miR-372-3p, hsa-miR-372-5p, hsa-miR-373-3p, hsa-miR-373-5p, hsa-miR-3922-3p, hsa-miR-3938, hsa-miR-3941, hsa-miR-4282,
hsa-miR-4291, hsa-miR-4310, hsa-miR-4312, hsa-miR-4325, hsa-miR-4421, hsa-miR-4422, hsa-miR-4423-5p, hsa-miR-4430, hsa-miR-4436b-3p, hsa-miR-4456, hsa-miR-449a, hsa-miR-449b-5p, hsa-miR-4524a-3p, hsa-miR-4534, hsa-miR-4632-5p, hsa-miR-4639-3p, hsa-miR-4653-3p, hsa-miR-4659a-3p, hsa-miR-4659b-3p, hsa-miR-4684-5p, hsa-miR-4699-5p, hsa-miR-4708-5p, hsa-miR-4714-5p, hsa-miR-4753-3p, hsa-miR-4755-5p,
hsa-miR-4757-5p, hsa-miR-4768-5p, hsa-miR-4770, hsa-miR-4786-5p, hsa-miR-4797-5p, hsa-miR-484, hsa-miR-493-5p, hsa-miR-5006-3p, hsa-miR-5007-3p, hsa-miR-500b-3p, hsa-miR-504-3p, hsa-miR-507, hsa-miR-5089-5p, hsa-miR-512-3p, hsa-miR-514a-5p, hsa-miR-5190, hsa-miR-519d-3p, hsa-miR-520a-3p, hsa-miR-520b-3p, hsa-miR-520c-3p, hsa-miR-520d-3p, hsa-miR-520e-3p, hsa-miR-520g-3p, hsa-miR-520h, hsa-miR-526b-3p,
hsa-miR-526b-5p, hsa-miR-541-3p, hsa-miR-548c-3p, hsa-miR-548e-5p, hsa-miR-550a-3p, hsa-miR-550b-3p, hsa-miR-557, hsa-miR-5587-5p, hsa-miR-5693, hsa-miR-5698, hsa-miR-5699-3p, hsa-miR-593-3p, hsa-miR-603, hsa-miR-6088, hsa-miR-616-5p, hsa-miR-617, hsa-miR-623, hsa-miR-633, hsa-miR-6499-3p, hsa-miR-6501-5p, hsa-miR-6505-3p, hsa-miR-6513-3p, hsa-miR-6514-5p, hsa-miR-654-5p, hsa-miR-6728-3p,
hsa-miR-6731-5p, hsa-miR-6732-3p, hsa-miR-6734-3p, hsa-miR-6735-5p, hsa-miR-6744-3p, hsa-miR-6747-3p, hsa-miR-6758-3p, hsa-miR-6769a-5p, hsa-miR-6769b-5p, hsa-miR-6778-3p, hsa-miR-6778-5p, hsa-miR-6788-5p, hsa-miR-6794-3p, hsa-miR-6801-5p, hsa-miR-6805-3p, hsa-miR-6809-3p, hsa-miR-6818-3p, hsa-miR-6828-3p, hsa-miR-6832-3p, hsa-miR-6832-5p, hsa-miR-6833-3p, hsa-miR-6835-3p, hsa-miR-6855-5p, hsa-miR-6871-5p, hsa-miR-6873-5p,
hsa-miR-6875-3p, hsa-miR-6878-3p, hsa-miR-6878-5p, hsa-miR-6879-5p, hsa-miR-6890-5p, hsa-miR-6895-3p, hsa-miR-7106-3p, hsa-miR-7114-3p, hsa-miR-7157-5p, hsa-miR-7158-3p, hsa-miR-744-3p, hsa-miR-766-3p, hsa-miR-767-3p, hsa-miR-7703, hsa-miR-7705, hsa-miR-7843-5p, hsa-miR-7973, hsa-miR-8055, hsa-miR-8060, hsa-miR-8073, hsa-miR-8082, hsa-miR-8085, hsa-miR-8485, hsa-miR-9-3p, hsa-miR-92a-2-5p,
hsa-miR-93-5p, hsa-miR-9500
